GO term: translational initiation
Species: Danio rerio
Database: Gene Ontology annotations
Description: The process preceding formation of the peptide bond between the first two amino acids of a protein. This includes the formation of a complex of the ribosome, mRNA or circRNA, and an initiation complex that contains the first aminoacyl-tRNA.
Identifier: GO:0006413
Synonyms: translation initiation
Parent terms: is a metabolic process; part of translation
Child terms with annotated genes: cytoplasmic translational initiation (20); mitochondrial translational initiation (1)
Aspect: biological process
Evidence codes: IBA biological aspect of ancestor; IDA direct assay; IEA electronic annotation; IMP mutant phenotype; ISS sequence or structural similarity

Genes annotated directly (6):
- eif2b1 (eukaryotic translation initiation factor 2B subunit alpha): involved in, IBA; IEA
- eif3i (eukaryotic translation initiation factor 3, subunit I): involved in, ISS
- eif3g (eukaryotic translation initiation factor 3, subunit G): involved in, ISS; IBA; IEA
- eif4ea (eukaryotic translation initiation factor 4ea): acts upstream of or within, IDA PMID:14701818 | involved in, IMP PMID:14701818; IEA; IBA
- eif3k (eukaryotic translation initiation factor 3, subunit K): involved in, ISS; IBA; IEA
- eif3c (eukaryotic translation initiation factor 3, subunit C): involved in, IEA; ISS; IBA

Genes annotated directly: involved in, IEA; IBA (5):
eif3f, eif3ba, eif4e1b, eif4e3, eif2a

Genes annotated directly: involved in, ISS; IBA (6):
- eif3d (eukaryotic translation initiation factor 3, subunit D)
- eif3ea (eukaryotic translation initiation factor 3, subunit E, a)
- eif3eb (eukaryotic translation initiation factor 3, subunit E, b)
- eif3ha (eukaryotic translation initiation factor 3, subunit H, a)
- eif3hb (eukaryotic translation initiation factor 3, subunit H, b)
- eif3l (eukaryotic translation initiation factor 3 subunit L)

Genes annotated directly: involved in, IBA (4):
- eif4g1a (eukaryotic translation initiation factor 4 gamma, 1a)
- eif4g2b (eukaryotic translation initiation factor 4, gamma 2b)
- eif4g3a (eukaryotic translation initiation factor 4 gamma, 3a)
- eif5b (eukaryotic translation initiation factor 5B)

Genes annotated directly: involved in, IEA (8):
- denr (density regulated re-initiation and release factor)
- dhx29 (DExH-box helicase 29)
- eif1ad (eukaryotic translation initiation factor 1A domain containing)
- eif4e1c (eukaryotic translation initiation factor 4E family member 1c)
- eif4e2 (eukaryotic translation initiation factor 4E family member 2)
- eif4e2rs1 (eukaryotic translation initiation factor 4E family member 2 related sequence 1)
- eif6 (eukaryotic translation initiation factor 6)
- mtif3 (mitochondrial translational initiation factor 3)

Further genes annotated to more specific terms (7):
- eif2b4 (eukaryotic translation initiation factor 2B subunit delta)
- eif2s3 (eukaryotic translation initiation factor 2 subunit gamma)
- eif3a (eukaryotic translation initiation factor 3 subunit A)
- eif3jb (eukaryotic translation initiation factor 3, subunit Jb)
- eif3m (eukaryotic translation initiation factor 3, subunit M)
- eif4a2 (eukaryotic translation initiation factor 4A2)
- mcts1 (MCTS1 re-initiation and release factor)
